Organism: Mus musculus
Source: Enrichr library MGI Mammalian Phenotype 2017
Set type: genes associated with a phenotype

Genes (11):
Ank1 Cd59a Hba Hbb-b1 Nckap1l Nfe2l2 Pdgfrb Prdx2 Prkab1 Slc20a1 Sptb

Gene set: MP:0000314 schistocytosis
